Organism: Mus musculus
Source: Gene Ontology annotations
Aspect: biological process
Evidence codes: IBA biological aspect of ancestor; IEA electronic annotation; IMP mutant phenotype; ISO sequence orthology; ISS sequence or structural similarity

Genes annotated directly (5):
- Pex39 (peroxisomal biogenesis factor 39): involved in, ISS; ISO
- Pex5 (peroxisomal biogenesis factor 5): involved in, IBA; ISO
- Pex5l (peroxisomal biogenesis factor 5-like): involved in, IBA
- Pex13 (peroxisomal biogenesis factor 13): acts upstream of or within, IMP (occurs in fibroblast; occurs in skin) PMID:12897163 | involved in, IEA; ISS; IBA; ISO
- Pex14 (peroxisomal biogenesis factor 14): involved in, IEA; ISS; IBA; ISO

GO term: protein import into peroxisome matrix, docking
The process in which a complex formed of a peroxisome targeting sequence (PTS) receptor bound to a PTS-bearing protein docks with translocation machinery in the peroxisomal membrane.
Identifier: GO:0016560
Synonyms: peroxisome matrix protein import, docking; protein docking during peroxisome matrix protein import; protein docking during protein import into peroxisome matrix; protein docking during protein transport into peroxisome matrix; protein transport into peroxisome matrix, docking
Parent terms: is a intracellular protein localization; part of protein import into peroxisome matrix
